MP:0009450 abnormal axon fasciculation
Mus musculus, Enrichr library MGI Mammalian Phenotype 2017

Set type: genes associated with a phenotype

Genes (16):
- Cnr1 (cannabinoid receptor 1)
- Crtac1 (cartilage acidic protein 1)
- Sema3f (sema domain, immunoglobulin domain (Ig), short basic domain, secreted, (semaphorin) 3F)
- B4gat1 (beta-1,4-glucuronyltransferase 1)
- Sema3a (sema domain, immunoglobulin domain (Ig), short basic domain, secreted, (semaphorin) 3A)
- Adgrg6 (adhesion G protein-coupled receptor G6)
- Ror1 (receptor tyrosine kinase-like orphan receptor 1)
- Ephb1 (Eph receptor B1)
- Fbxo45 (F-box protein 45)
- Erbb3 (erb-b2 receptor tyrosine kinase 3)
- Cntn1 (contactin 1)
- Pex10 (peroxisomal biogenesis factor 10)
- Sox10 (SRY (sex determining region Y)-box 10)
- Hspa5 (heat shock protein family A (Hsp70) member 5)
- Dscam (DS cell adhesion molecule)
- Ntrk2 (neurotrophic tyrosine kinase, receptor, type 2)
